Monocyte Breast Human
Homo sapiens, Enrichr library CellMarker 2024

Set type: marker genes of a cell type
Resource: http://bio-bigdata.hrbmu.edu.cn/CellMarker/

Genes (13):
CD33, CD4, FCGR3A, ITGAM, ITGAX, LAPTM5, LYZ, PTPRC, S100A12, S100A8, S100A9, VCAN, VIM
